GO term: extracellular transport
Species: Homo sapiens
Database: Gene Ontology annotations
Description: The transport of substances that occurs outside cells.
Identifier: GO:0006858
Parent terms: is a transport
Child terms with annotated genes: epithelial cilium movement involved in extracellular fluid movement (21)
Aspect: biological process
Evidence codes: IMP mutant phenotype

Genes annotated directly (3):
- WWP2 (WW domain containing E3 ubiquitin protein ligase 2): involved in, IMP PMID:22315426
- ARRDC1 (arrestin domain containing 1): involved in, IMP PMID:22315426
- TSG101 (tumor susceptibility 101): involved in, IMP PMID:22315426

Further genes annotated to more specific terms (21):
ADCY10, AQP4, CABYR, CCDC39, CCDC40, CFAP53, DNAAF1, DNAAF11, DNAAF19, DNAAF2, DNAAF4, NEK10, NHERF1, NPHP3, ODAD4, OFD1, RFX3, ROPN1L, SPA17, SPAG17, SPEF2
